Organism: Mus musculus
Source: Mouse Genome Informatics, Mammalian Phenotype annotations of single-gene genotypes

Genes whose perturbation gives this phenotype (1):
- Chrd (chordin): Chrd<tm1Emdr>/Chrd<tm1Emdr> PMID:12810603

Phenotype: absent esophagus
absence of the part of the digestive canal through which food passes from the pharynx to the stomach
Identifier: MP:0004544
Synonyms: absent oesophagus
Parent terms: is a abnormal esophagus morphology
